# myofilament

Organism: Rattus norvegicus
Source: Gene Ontology annotations
Aspect: cellular component
Evidence codes: IEA electronic annotation; ISO sequence orthology; ISS sequence or structural similarity

Any of the smallest contractile units of a myofibril (striated muscle fiber).

Genes annotated directly (1):
- Mybphl (myosin binding protein H-like): located in, ISS; IEA; ISO

Further genes annotated to more specific terms (19):
Acta1, Lmod1, Lmod2, Lmod3, Mybpc3, Tmod1, Tmod2, Tmod3, Tmod4, Tnnc1, Tnnc2, Tnni1, Tnni2, Tnni3, Tnnt1, Tnnt2, Tnnt3, Trim32, Ttn

Identifier: GO:0036379
Synonyms: striated muscle filament
Parent terms: is a cellular anatomical structure; part of myofibril
Child terms with annotated genes: striated muscle myosin thick filament (2); striated muscle thin filament (17)
